LINC00504 (long independently transcribed non-coding RNA 504)
Homo sapiens, LncTarD

Positively regulated targets (1):
- MYC (MYC proto-oncogene, bHLH transcription factor): Colon cancer, cell migration(+);cell viability(+);; PMID 30998289

Negatively regulated targets (4):
- MIR1244-1 (microRNA 1244-1): Ovarian cancer, sponge, glucose metabolic process(+);cell proliferation(+);apoptosis process(-); PMID 31691157
- PDK1 (pyruvate dehydrogenase kinase 1): Ovarian cancer, glucose metabolic process(+);cell proliferation(+);apoptosis process(-); PMID 31691157
- PKM (pyruvate kinase M1/2): Ovarian cancer, glucose metabolic process(+);cell proliferation(+);apoptosis process(-); PMID 31691157
- HK2 (hexokinase 2): Ovarian cancer, glucose metabolic process(+);cell proliferation(+);apoptosis process(-); PMID 31691157
